E2F1 (E2F transcription factor 1) (part 8 of 8)
Homo sapiens, GTRD 20.06

Method: at least one ChIP-seq meta-cluster of the factor in the promoter, -1000 to +100 bp from the transcription start site

Bound genes, continued:
SNORD60 SNORD61 SNORD65 SNORD69 SNORD7 SNORD70 SNORD8 SNORD84 SNORD88C SNORD93 SNORD95 SNORD96A SNORD98 SNORD99 SNPH SNRK SNRNP200 SNRNP25 SNRNP27 SNRNP35 SNRNP40 SNRNP48 SNRNP70 SNRPA SNRPA1
SNRPA1-DT SNRPB SNRPB2 SNRPC SNRPD1 SNRPD2 SNRPD3 SNRPE SNRPF SNRPF-DT SNRPFP3 SNRPG SNRPN SNTA1 SNTB1 SNTB2 SNTG1 SNTG2 SNTG2-AS1 SNU13 SNUPN SNURF SNW1 SNX1 SNX10
SNX10-AS1 SNX11 SNX12 SNX13 SNX14 SNX15 SNX16 SNX17 SNX18 SNX19 SNX2 SNX21 SNX22 SNX24 SNX25 SNX25P1 SNX27 SNX29 SNX29P2 SNX3 SNX30 SNX30-DT SNX31 SNX32 SNX33
SNX4 SNX5 SNX6 SNX7 SNX8 SNX9 SOAT1 SOBP SOCS1 SOCS2 SOCS2-AS1 SOCS3 SOCS3-DT SOCS4 SOCS5 SOCS5P1 SOCS6 SOCS7 SOD1 SOD1P3 SOD2 SOD3 SOHLH2 SON SORBS1
SORBS2 SORBS2-AS1 SORBS3 SORCS1 SORCS2 SORD SORL1 SORT1 SOS1 SOS2 SOSTDC1 SOWAHA SOWAHB SOWAHC SOWAHD SOX1-OT SOX11 SOX12 SOX13 SOX14 SOX18 SOX2 SOX2-OT SOX21 SOX21-AS1
SOX6 SOX7 SOX8 SOX9 SOX9-AS1 SP1 SP100 SP110 SP140 SP140L SP2 SP3 SP4 SP5 SP6 SP7 SP8 SP9 SPA17 SPACA5 SPACA6 SPACA9 SPAG1 SPAG16 SPAG17
SPAG4 SPAG5 SPAG6 SPAG7 SPAG8 SPAG9 SPARC SPART SPART-AS1 SPAST SPATA1 SPATA13 SPATA17 SPATA18 SPATA2 SPATA20 SPATA24 SPATA2L SPATA31A6 SPATA31D5P SPATA31G1 SPATA31H1 SPATA32 SPATA33 SPATA4
SPATA41 SPATA46 SPATA6 SPATA6L SPATA7 SPATC1L SPATS2 SPATS2L SPC24 SPC25 SPCS1 SPCS2 SPCS3 SPCS3-AS1 SPDEF SPDL1 SPDYA SPDYC SPECC1 SPECC1-DT SPECC1L SPECC1L-ADORA2A SPEF1 SPEF2 SPEG
SPEN SPEN-AS1 SPESP1 SPG11 SPG21 SPHK1 SPHK2 SPI1 SPIB SPICE1 SPIDR SPIN1 SPIN2B SPIN3 SPIN4 SPINDOC SPINK2 SPINK8 SPINT1 SPINT1-AS1 SPINT2 SPINT3 SPIRE1 SPIRE2 SPMAP2L
SPMIP10 SPMIP2 SPMIP4 SPMIP5 SPMIP6 SPMIP8 SPNS1 SPNS2 SPNS3 SPO11 SPOCD1 SPOCK1 SPOCK2 SPOCK3 SPON2 SPOP SPOPL SPOUT1 SPP1 SPPL2A SPPL2B SPPL3 SPR SPRED1 SPRED2
SPRED3 SPRING1 SPRR2D SPRR3 SPRR4 SPRTN SPRY1 SPRY2 SPRY3 SPRY4 SPRYD3 SPRYD4 SPRYD7 SPSB1 SPSB3 SPSB4 SPTAN1 SPTB SPTBN1 SPTBN2 SPTBN4 SPTBN5 SPTLC1 SPTLC2 SPTLC3
SPTSSA SPTSSB SPTY2D1 SPX SQLE SQLE-DT SQOR SQSTM1 SRA1 SRBD1 SRC SRCAP SRCAP-AS1 SRCIN1 SRD5A1 SRD5A3 SRD5A3-AS1 SREBF1 SREBF2 SREK1 SREK1IP1 SRF SRFBP1 SRGAP1 SRGAP2
SRGAP2B SRGAP2C SRGAP3 SRGN SRI SRL SRM SRMS SRP14 SRP14-DT SRP14P2 SRP19 SRP54 SRP68 SRP72 SRP72P1 SRP72P2 SRP9 SRPK1 SRPK2 SRPK3 SRPRA SRPRB SRPX SRPX2
SRR SRRD SRRM1 SRRM2 SRRM2-AS1 SRRM3 SRRM5 SRRT SRSF1 SRSF10 SRSF11 SRSF2 SRSF3 SRSF4 SRSF5 SRSF6 SRSF7 SRSF8 SRSF9 SRXN1 SS18 SS18L1 SS18L2 SS18L2P2 SSB
SSBL5P SSBL6P SSBP1 SSBP2 SSBP3 SSBP3P4 SSBP3P5 SSBP4 SSC4D SSC5D SSH1 SSH2 SSH3 SSMEM1 SSNA1 SSPN SSPN-AS1 SSPOP SSR1 SSR2 SSR3 SSR4 SSR4P1 SSRP1 SSTR2
SSTR5 SSTR5-AS1 SSU72 SSU72-AS1 SSUH2 SSX1 SSX13P SSX2IP SSX3 SSX5 SSX7 SSX9P ST13 ST13P20 ST14 ST18 ST20 ST20-MTHFS ST3GAL1 ST3GAL2 ST3GAL3 ST3GAL4 ST3GAL5 ST3GAL6 ST6GAL1
ST6GAL2 ST6GALNAC1 ST6GALNAC2 ST6GALNAC3 ST6GALNAC4 ST6GALNAC5 ST6GALNAC6 ST7-AS1 ST7-OT4 ST7L ST8SIA1 ST8SIA2 ST8SIA4 ST8SIA6 ST8SIA6-AS1 STAB1 STAC STAC2 STAG1 STAG1-DT STAG2 STAG3 STAG3L1 STAG3L3 STAG3L4
STAG3L5P STAM STAM-DT STAM2 STAMBP STAMBPL1 STAP2 STAR STARD10 STARD13 STARD3 STARD3NL STARD4 STARD4-AS1 STARD5 STARD6 STARD7 STARD8 STARD9 STAT1 STAT2 STAT3 STAT4 STAT4-AS1 STAT5A
STAT5B STAT6 STAU1 STAU2 STAU2-AS1 STC1 STC2 STEAP1 STEAP1B-AS1 STEAP2 STEAP2-AS1 STEAP3 STEAP4 STEEP1 STIL STIM1 STIM1-AS1 STIM2 STIM2-AS1 STIMATE STIMATE-MUSTN1 STING1 STIP1 STK10 STK11
STK11IP STK16 STK17A STK17B STK24 STK25 STK26 STK3 STK31 STK32A STK32B STK32C STK33 STK35 STK36 STK38 STK38L STK4 STK4-DT STK40 STKLD1 STMN1 STMN2 STMN3 STMND1
STMP1 STN1 STOM STOML1 STOML2 STON1 STON1-GTF2A1L STON2 STOX1 STOX2 STPG1 STPG2 STPG3-AS1 STPG4 STRA6 STRADA STRADB STRAP STRBP STRIP1 STRIP2 STRIT1 STRN STRN3 STRN4
STT3A STT3A-AS1 STT3B STUB1 STUB1-DT STUM STX10 STX11 STX12 STX16 STX16-NPEPL1 STX17 STX18 STX18-AS1 STX19 STX1A STX1B STX2 STX3 STX4 STX5 STX5-DT STX6 STX7 STX8
STXBP1 STXBP2 STXBP3 STXBP4 STXBP5 STXBP5-AS1 STXBP5L STXBP6 STYK1 STYX STYXL1 SUB1 SUCLA2 SUCLA2-AS1 SUCLG1 SUCLG2 SUCLG2-DT SUCO SUDS3 SUFU SUGCT SUGP1 SUGP2 SUGT1 SUGT1-DT
SUGT1P1 SUGT1P3 SUGT1P4-STRA6LP SUGT1P4-STRA6LP-CCDC180 SULF1 SULF2 SULT1A1 SULT1B1 SULT1C2 SULT1C4 SULT2B1 SULT4A1 SULT6B1 SUMF2 SUMO1 SUMO2 SUMO2P19 SUMO3 SUN1 SUN2 SUN3 SUN5 SUOX SUPT16H SUPT20H
SUPT3H SUPT4H1 SUPT5H SUPT6H SUPT7L SUPV3L1 SURF1 SURF2 SURF4 SURF6 SUSD1 SUSD3 SUSD4 SUSD5 SUSD6 SUV39H1 SUV39H2 SUZ12 SV2A SV2B SV2C SVBP SVEP1 SVIL SVIL-AS1
SVIP SVOP SVOPL SWAP70 SWI5 SWSAP1 SWT1 SYAP1 SYBU SYCE1 SYCE1L SYCE2 SYCE3 SYCP1 SYCP2 SYCP2L SYCP3 SYDE1 SYDE2 SYF2 SYK SYMPK SYN1 SYN2 SYN3
SYNC SYNCRIP SYNCRIPP1 SYNDIG1 SYNDIG1L SYNE1 SYNE2 SYNE3 SYNE3-AS1 SYNE4 SYNGAP1 SYNGR1 SYNGR2 SYNGR3 SYNGR4 SYNJ1 SYNJ2 SYNJ2BP SYNJ2BP-COX16 SYNM SYNPO SYNPO2 SYNPR SYNPR-AS1 SYNRG
SYP SYP-AS1 SYPL1 SYPL2 SYS1 SYS1-DBNDD2 SYT1 SYT10 SYT11 SYT12 SYT13 SYT14 SYT17 SYT2 SYT3 SYT4 SYT5 SYT6 SYT7 SYT8 SYT9 SYT9-AS1 SYTL1 SYTL2 SYTL3
SYTL4 SYVN1 SZRD1 SZT2 TAAR4P TAB1 TAB2 TAB3 TAC3 TACC1 TACC2 TACC3 TACO1 TACR1 TACR1-AS1 TACR2 TACR3-AS1 TADA1 TADA2A TADA2B TADA3 TAF1 TAF10 TAF11 TAF12
TAF13 TAF15 TAF1A TAF1A-AS1 TAF1B TAF1C TAF1D TAF2 TAF3 TAF4 TAF4B TAF5 TAF5L TAF5LP1 TAF6 TAF6L TAF7 TAF8 TAF9 TAF9B TAFA1 TAFA2 TAFA4 TAFA5 TAFAZZIN
TAGAP-AS1 TAGLN TAGLN2 TAL1 TAL2 TALDO1 TAMALIN TAMM41 TANC1 TANC2 TANGO2 TANGO6 TANK TAOK1 TAOK2 TAOK3 TAP1 TAP2 TAPBP TAPBPL TAPT1 TAPT1-AS1 TARBP1 TARBP2 TARDBP
TARID TARS1 TARS2 TARS3 TAS1R1 TAS1R3 TAS2R3 TAS2R38 TAS2R40 TASOR TASOR2 TASP1 TAT TAT-AS1 TATDN1 TATDN1P1 TATDN2 TATDN2P1 TATDN3 TAX1BP1 TAX1BP1-AS1 TAX1BP3 TBC1D1 TBC1D10A TBC1D10B
TBC1D10C TBC1D12 TBC1D13 TBC1D14 TBC1D15 TBC1D16 TBC1D17 TBC1D19 TBC1D2 TBC1D20 TBC1D22A TBC1D22B TBC1D23 TBC1D24 TBC1D25 TBC1D2B TBC1D30 TBC1D31 TBC1D32 TBC1D3P1-DHX40P1 TBC1D3P5 TBC1D4 TBC1D5 TBC1D8 TBC1D8-AS1
TBC1D8B TBC1D9 TBC1D9B TBCA TBCB TBCC TBCCD1 TBCD TBCEL TBCK TBK1 TBKBP1 TBL1X TBL1XR1 TBL1Y TBL2 TBL3 TBP TBPL1 TBR1 TBX1 TBX10 TBX15 TBX18 TBX18-AS1
TBX19 TBX2 TBX20 TBX21 TBX22 TBX3 TBX3-AS1 TBX4 TBX6 TBXA2R TBXAS1 TBXT TC2N TCAF1 TCAIM TCAM1P TCAP TCEA1 TCEA1P4 TCEA2 TCEA3 TCEAL1 TCEAL3 TCEAL4 TCEAL7
TCEAL8 TCEAL9 TCEANC TCEANC2 TCERG1 TCERG1L TCF12 TCF19 TCF20 TCF24 TCF25 TCF3 TCF4 TCF7 TCF7L1 TCF7L2 TCFL5 TCHH TCHP TCIRG1 TCL1A TCN1 TCN2 TCOF1 TCP1
TCP11 TCP11L1 TCP11L2 TCTA TCTN1 TCTN2 TCTN3 TDG TDH TDH-AS1 TDP1 TDP2 TDRD10 TDRD12 TDRD15 TDRD3 TDRD5 TDRD7 TDRD9 TDRKH TDRKH-AS1 TDRP TEAD1 TEAD1-AS1 TEAD2
TEAD3 TEAD4 TEC TECPR1 TECPR2 TECR TEDC1 TEDC2 TEDC2-AS1 TEF TEFM TEK TEKT1 TEKT2 TEKT3 TEKT4P3 TEKTIP1 TELO2 Telomerase-vert TEMN3-AS1 TEN1 TEN1-CDK3 TENM2 TENM3 TENM4
TENM4-AS1 TENT2 TENT4A TENT4B TENT5A TENT5B TENT5C TENT5C-DT TEP1 TEPSIN TERB1 TERC TERF1 TERF2 TERT TES TESC TESK1 TESK2 TESMIN TET1 TET2 TET3 TEX10 TEX14
TEX14BP TEX15 TEX19 TEX2 TEX22 TEX261 TEX264 TEX29 TEX30 TEX38 TEX41 TEX47 TEX50 TEX53 TEX55 TEX9 TF TFAM TFAP2A TFAP2B TFAP2C TFAP2E TFAP2E-AS1 TFAP4 TFB1M
TFB2M TFCP2 TFCP2L1 TFDP1 TFDP2 TFE3 TFEB TFF1 TFF3 TFG TFIP11 TFIP11-DT TFPI TFPI2 TFPT TFR2 TFRC TG TGDS TGFA TGFB1 TGFB1I1 TGFB2 TGFB3 TGFBI
TGFBR1 TGFBR2 TGFBR3 TGFBR3L TGFBRAP1 TGIF1 TGIF2 TGIF2-RAB5IF TGILR TGM1 TGM2 TGM5 TGM6 TGOLN2 TGS1 TH2LCRR THADA THAP1 THAP10 THAP11 THAP12 THAP2 THAP3 THAP3P1 THAP4
THAP5 THAP6 THAP7 THAP7-AS1 THAP8 THAP9 THAP9-AS1 THBD THBS1 THBS2 THBS3 THBS3-AS1 THBS4 THBS4-AS1 THEM4 THEM6 THEMIS2 THG1L THNSL1 THNSL2 THOC1 THOC2 THOC3 THOC5 THOC6
THOC7 THOC7-AS1 THOP1 THPO THRA THRAP3 THRB THRSP THSD1 THSD4 THSD7A THSD7B THTPA THUMPD1 THUMPD2 THUMPD3 THUMPD3-AS1 THY1 THYN1 TIA1 TIAF1 TIAL1 TIAM1 TIAM1-AS1 TIAM2
TICAM1 TICAM2 TICRR TIE1 TIFA TIFAB-AS1 TIGAR TIGD1 TIGD2 TIGD3 TIGD4 TIGD5 TIGD6 TIGD7 TIGIT TIMCC TIMELESS TIMM10 TIMM10B TIMM13 TIMM17A TIMM17B TIMM21 TIMM22 TIMM23
TIMM23B TIMM29 TIMM44 TIMM50 TIMM8A TIMM8B TIMM9 TIMMDC1 TIMP1 TIMP2 TIMP3 TINAGL1 TINCR TINF2 TIPARP TIPE1 TIPE2 TIPE3 TIPIN TIPRL TIRAP TIRAP-AS1 TJAP1 TJP1 TJP2
TJP3 TK1 TK2 TKFC TKT TKTL1 TLCD1 TLCD2 TLCD3A TLCD3B TLCD4 TLCD4-RWDD3 TLCD5 TLDC2 TLE1 TLE1-DT TLE2 TLE3 TLE4 TLE5 TLE6 TLK1 TLK2 TLL1 TLL2
TLN1 TLN2 TLNRD1 TLR1 TLR5 TLR6 TLX1 TLX2 TLX3 TM2D1 TM2D2 TM2D3 TM4SF1 TM4SF1-AS1 TM4SF18-AS1 TM4SF19 TM4SF19-AS1 TM4SF4 TM6SF1 TM7SF2 TM7SF3 TM9SF1 TM9SF2 TM9SF3 TM9SF4
TMA16 TMA7 TMA7B TMBIM1 TMBIM4 TMBIM6 TMC1 TMC2 TMC4 TMC5 TMC6 TMC7 TMC8 TMCC1 TMCC1-DT TMCC2 TMCC3 TMCO1 TMCO2 TMCO4 TMCO5A TMCO6 TMED1 TMED10 TMED2
TMED3 TMED4 TMED5 TMED7 TMED7-TICAM2 TMED8 TMED9 TMEFF1 TMEFF2 TMEM100 TMEM101 TMEM102 TMEM105 TMEM106A TMEM106B TMEM106C TMEM107 TMEM108 TMEM109 TMEM109-DT TMEM11 TMEM11-DT TMEM115 TMEM116 TMEM117
TMEM119 TMEM120A TMEM120B TMEM121 TMEM121B TMEM123 TMEM123-DT TMEM125 TMEM126A TMEM126B TMEM127 TMEM128 TMEM129 TMEM130 TMEM131 TMEM131L TMEM132A TMEM132B TMEM132C TMEM132D-AS2 TMEM132E TMEM132E-DT TMEM134 TMEM135 TMEM138
TMEM140 TMEM141 TMEM143 TMEM144 TMEM145 TMEM147 TMEM147-AS1 TMEM14A TMEM14B TMEM14B-DT TMEM14C TMEM150A TMEM150C TMEM151A TMEM151B TMEM154 TMEM156 TMEM158 TMEM160 TMEM161A TMEM161B TMEM161B-DT TMEM163 TMEM164 TMEM165
TMEM167A TMEM167B TMEM167B-DT TMEM168 TMEM169 TMEM17 TMEM170A TMEM170B TMEM171 TMEM175 TMEM177 TMEM178B TMEM179 TMEM179B TMEM18 TMEM18-DT TMEM181 TMEM182 TMEM183A TMEM183AP2 TMEM183AP5 TMEM184A TMEM184B TMEM184B-AS1 TMEM184C
TMEM185A TMEM185B TMEM186 TMEM187 TMEM190 TMEM191A TMEM191B TMEM191C TMEM192 TMEM196 TMEM198 TMEM198B TMEM200A TMEM200B TMEM200C TMEM201 TMEM203 TMEM204 TMEM205 TMEM208 TMEM209 TMEM210 TMEM214 TMEM215 TMEM216
TMEM217 TMEM218 TMEM219 TMEM220 TMEM220-AS1 TMEM221 TMEM222 TMEM223 TMEM225B TMEM229A TMEM229B TMEM230 TMEM231 TMEM232 TMEM233 TMEM234 TMEM237 TMEM238 TMEM240 TMEM242 TMEM243 TMEM244 TMEM245 TMEM246-AS1 TMEM248
TMEM25 TMEM250 TMEM253 TMEM254 TMEM255A TMEM255B TMEM256 TMEM258 TMEM259 TMEM26 TMEM260 TMEM263 TMEM263-DT TMEM266 TMEM267 TMEM268 TMEM272 TMEM273 TMEM30A-DT TMEM33 TMEM35B TMEM37 TMEM38A TMEM38B TMEM39A
TMEM39B TMEM40 TMEM41A TMEM41B TMEM42 TMEM43 TMEM44 TMEM45A TMEM45B TMEM47 TMEM50A TMEM50B TMEM51 TMEM51-AS1 TMEM52 TMEM52B TMEM53 TMEM54 TMEM59 TMEM59L TMEM60 TMEM61 TMEM62 TMEM63A TMEM63B
TMEM63C TMEM64 TMEM65 TMEM67 TMEM68 TMEM69 TMEM70 TMEM71 TMEM72 TMEM72-AS1 TMEM74 TMEM74B TMEM79 TMEM80 TMEM82 TMEM86A TMEM87A TMEM87B TMEM8B TMEM9 TMEM91 TMEM94 TMEM97 TMEM98 TMEM9B
TMF1 TMIGD3 TMLHE TMOD1 TMOD2 TMOD3 TMPO TMPO-AS1 TMPOP2 TMPPE TMPRSS11B TMPRSS11E TMPRSS11F TMPRSS12 TMPRSS13 TMPRSS3 TMPRSS4 TMPRSS6 TMPRSS9 TMSB10 TMSB15A TMSB15B TMSB4X TMSB4XP4 TMT1A
TMT1B TMTC1 TMTC2 TMTC3 TMTC4 TMUB1 TMUB2 TMX1 TMX2 TMX2-CTNND1 TMX3 TMX4 TNC TNF TNFAIP1 TNFAIP2 TNFAIP3 TNFAIP8 TNFRSF10A TNFRSF10A-DT TNFRSF10B TNFRSF10B-AS1 TNFRSF10C TNFRSF10D TNFRSF11A
TNFRSF11B TNFRSF12A TNFRSF13C TNFRSF14 TNFRSF18 TNFRSF19 TNFRSF1A TNFRSF1B TNFRSF21 TNFRSF25 TNFRSF6B TNFRSF8 TNFRSF9 TNFSF11 TNFSF12 TNFSF12-TNFSF13 TNFSF13 TNFSF4 TNFSF9 TNIK TNIP1 TNIP2 TNIP3 TNK1 TNK2
TNKS TNKS2 TNKS2-DT TNNC1 TNNC2 TNNI1 TNNI2 TNNI3K TNNT1 TNNT2 TNPO1 TNPO2 TNPO3 TNRC18 TNRC6A TNRC6B TNRC6C TNS1 TNS1-AS1 TNS2 TNS2-AS1 TNS3 TNS4 TNXB TOB1
TOB1-AS1 TOB2 TOE1 TOGARAM1 TOLLIP TOLLIP-DT TOM1 TOM1L1 TOM1L2 TOMM20 TOMM20L TOMM22 TOMM34 TOMM40 TOMM40L TOMM5 TOMM6 TOMM7 TOMM70 TONSL TOP1 TOP1MT TOP2A TOP2B TOP3A
TOP3B TOP6BL TOPBP1 TOPORS TOR1A TOR1AIP1 TOR1AIP2 TOR1B TOR2A TOR3A TOR4A TOX TOX-DT TOX2 TOX3 TOX4 TP53 TP53BP1 TP53BP2 TP53I11 TP53I13 TP53I3 TP53INP1 TP53INP2 TP53RK
TP53TG1 TP53TG5 TP63 TP73 TPBG TPCN1 TPCN2 TPD52 TPD52L1 TPD52L2 TPGS1 TPGS2 TPH2 TPI1 TPI1P2 TPK1 TPM1 TPM2 TPM3 TPM3P9 TPM4 TPMT TPP1 TPP2 TPPP
TPPP3 TPR TPRA1 TPRG1 TPRG1L TPRG1LP1 TPRKB TPRN TPRXL TPST1 TPST2 TPST2P1 TPT1 TPTE TPTE2-AS1 TPTEP1 TPX2 TRA2A TRA2B TRABD TRABD-AS1 TRABD2B TRAC TRADD TRAF1
TRAF2 TRAF3 TRAF3IP2 TRAF3IP2-AS1 TRAF4 TRAF5 TRAF6 TRAF7 TRAFD1 TRAIP TRAJ30 TRAJ61 TRAJ7 TRAK1 TRAK2 TRAM1 TRAM1L1 TRAM2 TRAM2-AS1 TRANK1 TRAP1 TRAPPC1 TRAPPC10 TRAPPC11 TRAPPC12
TRAPPC13 TRAPPC14 TRAPPC2 TRAPPC2B TRAPPC2L TRAPPC3 TRAPPC4 TRAPPC5 TRAPPC6A TRAPPC6B TRAPPC8 TRAPPC9 TRAV10 TRAV12-1 TRAV13-2 TRAV2 TRAV20 TRAV22 TRAV25 TRAV31 TRAV35 TRAV40 TRAV6 TRAV8-2 TRAV8-4
TRBJ2-1 TRBJ2-2 TRBJ2-2P TRBJ2-3 TRBJ2-4 TRBJ2-5 TRBJ2-6 TRBJ2-7 TRBV11-1 TRBV11-2 TRBV12-1 TRBV15 TRBV20-1 TRBV23OR9-2 TRBV24-1 TRBV26 TRBV29OR9-2 TRBV5-1 TRBV5-4 TRBV6-3 TRBV8-1 TRCR1 TRDJ4 TRDMT1 TREM2
TREML2 TRERF1 TREX1 TREX2 TRG-AS1 TRGJP TRGV4 TRGV5P TRGV7 TRHDE TRIAP1 TRIB1 TRIB2 TRIB3 TRIDDENT TRIL TRIM11 TRIM11-AS1 TRIM13 TRIM14 TRIM16 TRIM16L TRIM17 TRIM2 TRIM21
TRIM23 TRIM24 TRIM25 TRIM26 TRIM27 TRIM28 TRIM29 TRIM3 TRIM32 TRIM33 TRIM34 TRIM35 TRIM36 TRIM37 TRIM38 TRIM39 TRIM4 TRIM41 TRIM44 TRIM45 TRIM46 TRIM47 TRIM5 TRIM52 TRIM54
TRIM56 TRIM59 TRIM59-IFT80 TRIM6 TRIM6-TRIM34 TRIM61 TRIM62 TRIM65 TRIM66 TRIM67 TRIM67-AS1 TRIM68 TRIM69 TRIM7 TRIM71 TRIM8 TRIM9 TRIML1 TRIO TRIOBP TRIP10 TRIP11 TRIP12 TRIP13 TRIP4
TRIP6 TRIQK TRIR TRIT1 TRMO TRMT1 TRMT10A TRMT10B TRMT10C TRMT11 TRMT112 TRMT13 TRMT1L TRMT2A TRMT2B TRMT44 TRMT5 TRMT6 TRMT61A TRMT61B TRMT9B TRMU TRNAU1AP TRNP1 TRNT1
TRO TROAP TROAP-AS1 TRPA1 TRPC1 TRPC3 TRPC4 TRPC4AP TRPC6 TRPC7 TRPM2 TRPM3 TRPM4 TRPM6 TRPM7 TRPM8 TRPS1 TRPT1 TRPV1 TRPV2 TRPV3 TRPV4 TRPV6 TRRAP TRUB1
TRUB2 TSACC TSC1 TSC2 TSC22D1 TSC22D1-AS1 TSC22D2 TSC22D3 TSC22D4 TSEN15 TSEN2 TSEN34 TSEN54 TSFM TSG101 TSGA10 TSGA13 TSHR TSHZ1 TSHZ2 TSHZ3 TSKS TSKU TSKU-AS1 TSLIG1
TSLIG2 TSLIG3B TSLIG3C TSLP TSN TSNARE1 TSNAX TSNAX-DISC1 TSNAX-DT TSNAXIP1 TSPAN1 TSPAN10 TSPAN11 TSPAN12 TSPAN13 TSPAN14 TSPAN15 TSPAN17 TSPAN18 TSPAN19 TSPAN2 TSPAN3 TSPAN31 TSPAN33 TSPAN4
TSPAN5 TSPAN6 TSPAN7 TSPAN8 TSPAN9 TSPEAR TSPEAR-AS1 TSPO TSPOAP1 TSPOAP1-AS1 TSPY26P TSPYL1 TSPYL2 TSPYL4 TSPYL5 TSR1 TSR2 TSR3 TSSC4 TSSK3 TSSK6 TST TSTD1 TSTD2 TSTD3
TTBK1 TTBK2 TTC1 TTC12 TTC12-DT TTC13 TTC14 TTC14-DT TTC16 TTC17 TTC19 TTC21A TTC21B TTC22 TTC23 TTC23L TTC23L-AS1 TTC24 TTC27 TTC28 TTC28-AS1 TTC29 TTC3 TTC31 TTC32
TTC33 TTC36-AS1 TTC38 TTC39A TTC39A-AS1 TTC39B TTC39C TTC39C-AS1 TTC39DP TTC4 TTC41P TTC5 TTC6 TTC7A TTC7B TTC8 TTC9 TTC9-DT TTC9B TTC9C TTF1 TTF2 TTI1 TTI2 TTK
TTL TTLL1 TTLL1-AS1 TTLL11 TTLL11-IT1 TTLL12 TTLL13 TTLL3 TTLL4 TTLL5 TTLL6 TTLL7 TTLL9 TTPA TTPAL TTR TTTY14 TTTY15 TTYH1 TTYH2 TTYH3 TUB TUBA1A TUBA1B TUBA1C
TUBA3C TUBA3FP TUBA4A TUBA4B TUBA8 TUBAP4 TUBB TUBB2A TUBB2B TUBB3 TUBB4A TUBB4B TUBB4BP4 TUBB6 TUBB8 TUBB8P1 TUBBP1 TUBBP6 TUBD1 TUBE1 TUBG1 TUBG2 TUBGCP2 TUBGCP3 TUBGCP4
TUBGCP5 TUBGCP6 TUFM TUFMP1 TUFT1 TUG1 TULP2 TULP3 TULP4 TUSC1 TUSC2 TUSC3 TUT1 TUT4 TUT7 TVP23A TVP23B TVP23C TVP23C-CDRT4 TWF1 TWF2 TWF2-DT TWIST1 TWIST2 TWNK
TWSG1 TWSG1-DT TXK TXLNA TXLNB TXLNG TXLNGY TXN TXN2 TXNDC11 TXNDC12 TXNDC15 TXNDC16 TXNDC17 TXNDC2 TXNDC5 TXNDC9 TXNIP TXNL1 TXNL4A TXNL4B TXNRD1 TXNRD2 TXNRD3 TYK2
TYMP TYMS TYMSP2 TYRO3 TYSND1 TYW1 TYW1B TYW2 TYW3 TYW5 TZMP1 U2AF1 U2AF1L4 U2AF2 U2SURP U2SURP-AS1 U47924.1 U47924.2 U6 U62631.1 U7 U73169.1 U91328.3 U95743.1 UACA
UAP1 UAP1L1 UBA1 UBA2 UBA3 UBA5 UBA52 UBA6 UBA6-DT UBAC1 UBAC2 UBAC2-AS1 UBALD1 UBALD2 UBAP1 UBAP1L UBAP2 UBAP2L UBASH3B UBB UBBP4 UBC UBE2A UBE2B UBE2C
UBE2D1 UBE2D2 UBE2D3 UBE2D4 UBE2DNL UBE2E1 UBE2E2 UBE2E2-DT UBE2E3 UBE2F UBE2F-SCLY UBE2G1 UBE2G2 UBE2H UBE2I UBE2I-AS1 UBE2J1 UBE2J2 UBE2K UBE2L3 UBE2L5 UBE2L6 UBE2M UBE2N UBE2O
UBE2Q1 UBE2Q2 UBE2Q2P1 UBE2Q2P12 UBE2Q2P13 UBE2Q2P6 UBE2Q2P7 UBE2QL1 UBE2R2 UBE2S UBE2T UBE2U UBE2V1 UBE2V1P4 UBE2V2 UBE2W UBE2Z UBE3A UBE3B UBE3C UBE3D UBE4A UBE4B UBFD1 UBIAD1
UBL3 UBL4A UBL5 UBL7 UBL7-DT UBLCP1 UBN1 UBN2 UBOX5 UBP1 UBQLN1 UBQLN1-AS1 UBQLN2 UBQLN3 UBQLN4 UBR1 UBR2 UBR3 UBR4 UBR5 UBR7 UBTD1 UBTD2 UBTF UBXN1
UBXN10-AS1 UBXN11 UBXN2A UBXN2B UBXN4 UBXN6 UBXN7 UBXN7-AS1 UBXN8 UCA1 UCHL1-DT UCHL3 UCHL5 UCK1 UCK2 UCKL1 UCN2 UCP2 UEVLD UFC1 UFD1 UFD1-AS1 UFL1 UFM1 UFSP1
UFSP2 UGCG UGDH UGDH-AS1 UGGT1 UGGT2 UGP2 UGT1A13P UGT1A6 UGT2B7 UGT3A2 UGT8 UHMK1 UHRF1 UHRF2 UIMC1 ULBP1 ULBP2 ULBP3 ULK1 ULK2 ULK3 ULK4 UMAD1 UMODL1
UMODL1-AS1 UMPS UNC119 UNC119B UNC13A UNC13B UNC13D UNC45A UNC50 UNC5A UNC5B UNC5C UNC5CL UNC5D UNC79 UNC80 UNC93B1 UNG UNK UNKL UNKL-AS1 UPB1 UPF1 UPF2 UPF3A
UPF3B UPK1A UPK2 UPK3A UPK3B UPP1 UPP2 UPRT UQCC1 UQCC2 UQCC3 UQCC4 UQCC5 UQCC6 UQCR10 UQCR11 UQCRB UQCRB-AS1 UQCRC1 UQCRC2 UQCRFS1-DT UQCRH UQCRQ URAHP URB1
URB2 URGCP URGCP-MRPS24 URI1 URM1 UROD UROS USB1 USE1 USF1 USF2 USF3 USH1C USH1G USHBP1 USO1 USP1 USP10 USP11 USP12 USP13 USP14 USP15 USP16 USP17L24
USP18 USP19 USP2 USP2-AS1 USP20 USP21 USP21P2 USP22 USP24 USP25 USP27X USP27X-DT USP28 USP29 USP3 USP3-AS1 USP30 USP31 USP32 USP32P1 USP33 USP34 USP34-DT USP35 USP36
USP37 USP38 USP38-DT USP39 USP4 USP40 USP41P USP42 USP43 USP44 USP45 USP46 USP46-DT USP47 USP48 USP49 USP5 USP51 USP53 USP54 USP6NL USP6NL-AS1 USP7 USP7-AS1 USP8
USP9X USPL1 UST UTP11 UTP14A UTP15 UTP18 UTP20 UTP23 UTP25 UTP3 UTP4 UTP6 UTRN UTS2B UTY UVRAG UVSSA UXS1 UXT UXT-AS1 VAC14 VAMP1 VAMP2 VAMP3
VAMP4 VAMP7 VAMP8 VANGL1 VANGL2 VAPA VAPB VARS1 VARS2 VASH1 VASH2 VASN VASP VAT1 VAT1L Vault Vault-3 VAV1 VAV2 VAV3 VAV3-AS1 VAX2 VBP1 VCAM1 VCAN
VCAN-AS1 VCF1 VCF2 VCL VCP VCPIP1 VCPKMT VDAC1 VDAC2 VDAC2P4 VDAC3 VDR VEGFA VEGFB VEGFC VEGFD VEPH1 VESTAR VEZF1 VEZT VGF VGLL2 VGLL3 VGLL4 VHL
VILL VIM VIM-AS1 VIM2P VIPAS39 VIPR1 VIPR2 VIRMA VIRMA-DT VKORC1 VKORC1L1 VLDLR VLDLR-AS1 VMA12 VMA21 VMA22 VMAC VMO1 VMP1 VN1R108P VN1R12P VN1R54P VN1R71P VNN1 VOPP1
VPREB3 VPS11 VPS13A VPS13A-AS1 VPS13B VPS13B-DT VPS13C VPS13D VPS16 VPS18 VPS25 VPS26A VPS26B VPS26C VPS28 VPS29 VPS33A VPS33B VPS33B-DT VPS35 VPS35L VPS36 VPS37A VPS37B VPS37C
VPS37D VPS39 VPS41 VPS45 VPS4A VPS4B VPS50 VPS51 VPS52 VPS53 VPS54 VPS72 VPS8 VPS9D1 VPS9D1-AS1 VRK1 VRK2 VRK3 VRTN VSIG1 VSIG10 VSIG10L VSIR VSNL1 VSTM1
VSTM2A VSTM2L VSTM4 VSTM5 VTA1 VTCN1 VTI1A VTI1B VTN VTRNA1-1 VTRNA1-2 VTRNA1-3 VTRNA2-1 VWA1 VWA2 VWA3A VWA3B VWA5A VWA5B2 VWA7 VWA8 VWA8-AS1 VWC2L VWCE VWDE
VXN WAC WAPL WAPL-DT WARS1 WARS2 WARS2-AS1 WAS WASF1 WASF2 WASF3 WASH3P WASH5P WASHC2A WASHC2C WASHC2FP WASHC3 WASHC4 WASHC5 WASL WASL-DT WBP1 WBP11 WBP2 WBP2NL
WBP4 WDCP WDFY1 WDFY2 WDFY3 WDFY3-AS2 WDFY4 WDHD1 WDPCP WDR1 WDR11 WDR11-DT WDR12 WDR13 WDR17 WDR18 WDR19 WDR20 WDR24 WDR25 WDR26 WDR27 WDR3 WDR31 WDR33
WDR35 WDR35-DT WDR36 WDR37 WDR38 WDR4 WDR41 WDR43 WDR44 WDR45 WDR45B WDR46 WDR47 WDR48 WDR49 WDR5 WDR53 WDR54 WDR55 WDR59 WDR5B WDR5B-DT WDR6 WDR62 WDR64
WDR7 WDR7-OT1 WDR70 WDR72 WDR73 WDR74 WDR75 WDR76 WDR77 WDR81 WDR82 WDR83 WDR83OS WDR86 WDR87 WDR87BP WDR89 WDR90 WDR91 WDR93 WDR97 WDSUB1 WDTC1 WEE1 WEE2-AS1
WFDC1 WFDC2 WFDC21P WFDC3 WFIKKN1 WFIKKN2 WFS1 WHAMM WHR1 WHRN WHSC1L2P WIF1 WIPF1 WIPF2 WIPF3 WIPI1 WIPI2 WIZ WLS WNK1 WNK2 WNK3 WNK4 WNT1 WNT10A
WNT10B WNT11 WNT16 WNT2 WNT2B WNT3 WNT3A WNT4 WNT5A WNT5A-AS1 WNT5B WNT6 WNT7A WNT7B WNT9A WNT9B WRAP53 WRAP73 WRN WRNIP1 WSB1 WSB2 WSCD1 WSCD2 WT1
WT1-AS WTAP WTAPP1 WTIP WWC1 WWC2 WWC2-AS2 WWC3 WWOX WWOX-AS1 WWP1 WWP2 WWTR1 WWTR1-AS1 XAB2 XAF1 XAGE-4 XBP1 XDH XIAP XIAPP1 XIST XK XKR4-AS1 XKR5
XKR6 XKR8 XKR9 XKRX XNDC1N XPA XPC XPNPEP1 XPNPEP3 XPO1 XPO4 XPO5 XPO6 XPO7 XPOT XPOTP1 XPR1 XRCC1 XRCC2 XRCC3 XRCC4 XRCC5 XRCC6 XRN1 XRN2
XRRA1 XTBD1 XTBD1P3 XXYLT1 XXYLT1-AS1 XYLB XYLT1 XYLT2 YAE1 YAE1-DT YAF2 YAP1 YAP1-DT YARS1 YARS2 YBEY YBX1 YBX1P7 YBX2 YBX3 YDJC YEATS2 YEATS4 YES1 YIF1A
YIF1B YIPF1 YIPF2 YIPF3 YIPF4 YIPF5 YIPF6 YIPF7 YJEFN3 YJU2 YJU2B YKT6 YLPM1 YME1L1 YOD1 YPEL1 YPEL2 YPEL3 YPEL3-DT YPEL4 YPEL5 YRDC YTHDC1 YTHDC2 YTHDF1
YTHDF1P1 YTHDF2 YTHDF3 YWHAB YWHAE YWHAG YWHAH YWHAH-AS1 YWHAQ YWHAZ YY1 YY1AP1 YY2 Y_RNA Z82214.1 Z82244.2 Z92544.2 Z93241.1 Z93930.2 Z93930.3 Z94721.1 Z95114.4 Z96074.1 Z97353.2 Z97653.1
Z98752.4 Z98884.1 Z99572.1 Z99774.1 Z99943.1 ZAP70 ZAR1L ZBBX ZBED1 ZBED11 ZBED3 ZBED3-AS1 ZBED4 ZBED5 ZBED5-AS1 ZBED6 ZBED8 ZBED8L ZBTB1 ZBTB10 ZBTB11 ZBTB11-AS1 ZBTB12 ZBTB14 ZBTB16
ZBTB17 ZBTB18 ZBTB2 ZBTB20 ZBTB20-AS1 ZBTB21 ZBTB22 ZBTB24 ZBTB25 ZBTB26 ZBTB3 ZBTB32 ZBTB33 ZBTB34 ZBTB35 ZBTB37 ZBTB38 ZBTB39 ZBTB4 ZBTB40 ZBTB41 ZBTB42 ZBTB43 ZBTB44 ZBTB44-DT
ZBTB45 ZBTB46 ZBTB47 ZBTB48 ZBTB49 ZBTB5 ZBTB6 ZBTB7A ZBTB7B ZBTB7C ZBTB8A ZBTB8B ZBTB9 ZC2HC1A ZC2HC1C ZC3H10 ZC3H11A ZC3H12A ZC3H12C ZC3H12D ZC3H13 ZC3H14 ZC3H15 ZC3H18 ZC3H3
ZC3H4 ZC3H6 ZC3H7A ZC3H7B ZC3H8 ZC3HAV1 ZC3HAV1L ZC3HC1 ZC4H2 ZCCHC10 ZCCHC12 ZCCHC14 ZCCHC17 ZCCHC18 ZCCHC2 ZCCHC24 ZCCHC4 ZCCHC7 ZCCHC8 ZCCHC9 ZCRB1 ZCWPW1 ZCWPW2 ZDBF2 ZDHHC1
ZDHHC11 ZDHHC12 ZDHHC13 ZDHHC14 ZDHHC15 ZDHHC16 ZDHHC17 ZDHHC18 ZDHHC19 ZDHHC1P1 ZDHHC2 ZDHHC20 ZDHHC21 ZDHHC22 ZDHHC23 ZDHHC24 ZDHHC3 ZDHHC4 ZDHHC5 ZDHHC6 ZDHHC7 ZDHHC8 ZDHHC8BP ZDHHC9 ZEB1
ZEB1-AS1 ZEB2 ZEB2-AS1 ZER1 ZFAND1 ZFAND2A ZFAND2A-DT ZFAND2B ZFAND3 ZFAND3-DT ZFAND4 ZFAND5 ZFAND6 ZFAS1 ZFAT ZFC3H1 ZFHX2 ZFHX3 ZFHX3-AS1 ZFHX4 ZFP1 ZFP14 ZFP2 ZFP28 ZFP28-DT
ZFP3-DT ZFP30 ZFP36 ZFP36L1 ZFP36L2 ZFP37 ZFP41 ZFP62 ZFP64 ZFP69 ZFP69B ZFP82 ZFP90 ZFP91 ZFPL1 ZFPM1 ZFPM2 ZFR ZFR2 ZFTA ZFTRAF1 ZFX ZFX-AS1 ZFY ZFYVE1
ZFYVE16 ZFYVE19 ZFYVE21 ZFYVE26 ZFYVE27 ZFYVE28 ZFYVE9 ZG16B ZGPAT ZGRF1 ZHX1 ZHX1-C8orf76 ZHX2 ZHX3 ZIC1 ZIC2 ZIC3 ZIC4 ZIC5 ZIK1 ZIM2 ZIM2-AS1 ZKSCAN1 ZKSCAN2 ZKSCAN2-DT
ZKSCAN3 ZKSCAN4 ZKSCAN5 ZKSCAN7 ZKSCAN8 ZMAT1 ZMAT2 ZMAT3 ZMAT4 ZMAT5 ZMIZ1 ZMIZ1-AS1 ZMIZ2 ZMPSTE24 ZMYM1 ZMYM2 ZMYM3 ZMYM4 ZMYM5 ZMYM6 ZMYND10 ZMYND11 ZMYND12 ZMYND15 ZMYND19
ZMYND8 ZNF10 ZNF100 ZNF101 ZNF106 ZNF107 ZNF112 ZNF114 ZNF12 ZNF121 ZNF124 ZNF132 ZNF133 ZNF134 ZNF135 ZNF136 ZNF138 ZNF14 ZNF140 ZNF141 ZNF142 ZNF143 ZNF143-AS1 ZNF146 ZNF148
ZNF155 ZNF16 ZNF160 ZNF165 ZNF169 ZNF17 ZNF174 ZNF175 ZNF18 ZNF180 ZNF181 ZNF182 ZNF184 ZNF185 ZNF189 ZNF19 ZNF195 ZNF2 ZNF20 ZNF200 ZNF202 ZNF205 ZNF207 ZNF211 ZNF212
ZNF213 ZNF213-AS1 ZNF214 ZNF215 ZNF217 ZNF219 ZNF22 ZNF22-AS1 ZNF221 ZNF222 ZNF223 ZNF224 ZNF225 ZNF225-AS1 ZNF226 ZNF227 ZNF229 ZNF23 ZNF230 ZNF230-DT ZNF232 ZNF232-AS1 ZNF233 ZNF234 ZNF235
ZNF236 ZNF236-DT ZNF239 ZNF24 ZNF248 ZNF25 ZNF25-DT ZNF250 ZNF251 ZNF252P ZNF252P-AS1 ZNF253 ZNF254 ZNF256 ZNF257 ZNF26 ZNF260 ZNF263 ZNF264 ZNF266 ZNF267 ZNF268 ZNF271P ZNF273 ZNF274
ZNF276 ZNF276-AS1 ZNF277 ZNF28 ZNF280B ZNF280C ZNF280D ZNF281 ZNF282 ZNF283 ZNF284 ZNF285 ZNF286A ZNF286B ZNF287 ZNF292 ZNF295-AS1 ZNF296 ZNF3 ZNF30 ZNF300 ZNF300P1 ZNF302 ZNF304 ZNF311
ZNF316 ZNF317 ZNF318 ZNF319 ZNF32 ZNF320 ZNF321P ZNF322 ZNF324 ZNF324B ZNF326 ZNF329 ZNF331 ZNF333 ZNF334 ZNF335 ZNF337 ZNF337-AS1 ZNF33A ZNF33B ZNF34 ZNF341 ZNF341-AS1 ZNF343 ZNF345
ZNF346 ZNF347 ZNF35 ZNF350 ZNF350-AS1 ZNF354A ZNF354B ZNF354C ZNF358 ZNF362 ZNF365 ZNF367 ZNF37A ZNF37BP ZNF382 ZNF383 ZNF384 ZNF385A ZNF385B ZNF385D ZNF385D-AS2 ZNF391 ZNF394 ZNF395 ZNF396
ZNF397 ZNF398 ZNF407 ZNF407-AS1 ZNF408 ZNF41 ZNF410 ZNF414 ZNF415 ZNF416 ZNF417 ZNF418 ZNF419 ZNF420 ZNF423 ZNF425 ZNF426 ZNF426-DT ZNF428 ZNF429 ZNF43 ZNF430 ZNF431 ZNF432 ZNF433
ZNF433-AS1 ZNF436 ZNF436-AS1 ZNF438 ZNF439 ZNF44 ZNF440 ZNF441 ZNF442 ZNF443 ZNF444 ZNF445 ZNF446 ZNF449 ZNF45 ZNF451 ZNF454 ZNF460 ZNF460-AS1 ZNF461 ZNF462 ZNF467 ZNF468 ZNF470 ZNF470-DT
ZNF471 ZNF473 ZNF473-AS1 ZNF473CR ZNF48 ZNF480 ZNF483 ZNF484 ZNF485 ZNF486 ZNF487 ZNF488 ZNF490 ZNF491 ZNF492 ZNF493 ZNF496 ZNF497 ZNF500 ZNF501 ZNF502 ZNF503 ZNF503-AS1 ZNF503-AS2 ZNF506
ZNF507 ZNF510 ZNF511 ZNF511-PRAP1 ZNF512 ZNF512B ZNF513 ZNF514 ZNF516 ZNF516-AS1 ZNF516-DT ZNF517 ZNF518A ZNF518B ZNF519 ZNF521 ZNF524 ZNF525 ZNF526 ZNF527 ZNF528 ZNF528-AS1 ZNF529 ZNF529-AS1 ZNF530
ZNF532 ZNF534 ZNF536 ZNF540 ZNF542P ZNF543 ZNF544 ZNF546 ZNF547 ZNF548 ZNF549 ZNF550 ZNF551 ZNF552 ZNF554 ZNF555 ZNF556 ZNF557 ZNF558 ZNF559 ZNF559-ZNF177 ZNF560 ZNF561 ZNF561-AS1 ZNF562
ZNF563 ZNF564 ZNF565 ZNF566 ZNF566-AS1 ZNF567 ZNF568 ZNF569 ZNF56P ZNF57 ZNF570 ZNF571 ZNF571-AS1 ZNF572 ZNF573 ZNF574 ZNF575 ZNF576 ZNF577 ZNF578 ZNF579 ZNF580 ZNF581 ZNF582 ZNF582-DT
ZNF583 ZNF584 ZNF585A ZNF585B ZNF586 ZNF587 ZNF587B ZNF589 ZNF592 ZNF593 ZNF593OS ZNF594 ZNF594-DT ZNF595 ZNF596 ZNF597 ZNF598 ZNF599 ZNF600 ZNF605 ZNF606 ZNF606-AS1 ZNF607 ZNF608 ZNF609
ZNF610 ZNF611 ZNF613 ZNF614 ZNF615 ZNF616 ZNF618 ZNF619 ZNF620 ZNF621 ZNF622 ZNF623 ZNF624 ZNF625 ZNF626 ZNF627 ZNF628 ZNF629 ZNF630 ZNF638 ZNF639 ZNF641 ZNF644 ZNF646 ZNF648
ZNF649 ZNF649-AS1 ZNF652 ZNF652-AS1 ZNF653 ZNF654 ZNF655 ZNF658 ZNF66 ZNF660 ZNF662 ZNF664 ZNF665 ZNF667 ZNF667-AS1 ZNF668 ZNF669 ZNF670 ZNF670-ZNF695 ZNF671 ZNF672 ZNF674 ZNF674-AS1 ZNF675 ZNF677
ZNF678 ZNF680 ZNF681 ZNF682 ZNF683 ZNF684 ZNF687 ZNF687-AS1 ZNF688 ZNF689 ZNF69 ZNF691 ZNF691-DT ZNF692 ZNF692-DT ZNF695 ZNF696 ZNF697 ZNF699 ZNF7 ZNF70 ZNF700 ZNF701 ZNF702P ZNF703
ZNF704 ZNF705A ZNF706 ZNF708 ZNF709 ZNF71 ZNF710 ZNF711 ZNF713 ZNF714 ZNF717 ZNF718 ZNF721 ZNF723 ZNF724 ZNF726 ZNF728 ZNF730 ZNF732 ZNF735 ZNF736 ZNF737 ZNF738 ZNF74 ZNF740
ZNF746 ZNF747 ZNF747-DT ZNF749 ZNF750 ZNF75A ZNF75D ZNF76 ZNF761 ZNF763 ZNF764 ZNF765 ZNF766 ZNF767P ZNF768 ZNF77 ZNF770 ZNF771 ZNF772 ZNF773 ZNF774 ZNF775 ZNF776 ZNF778 ZNF778-DT
ZNF780A ZNF780B ZNF781 ZNF782 ZNF783 ZNF784 ZNF785 ZNF786 ZNF787 ZNF789 ZNF79 ZNF790 ZNF790-AS1 ZNF791 ZNF792 ZNF793 ZNF793-AS1 ZNF799 ZNF8 ZNF8-DT ZNF8-ERVK3-1 ZNF800 ZNF804B ZNF805 ZNF808
ZNF81 ZNF813 ZNF814 ZNF816 ZNF816-ZNF321P ZNF818P ZNF821 ZNF823 ZNF826P ZNF827 ZNF829 ZNF83 ZNF830 ZNF833P ZNF836 ZNF837 ZNF839 ZNF84 ZNF84-DT ZNF841 ZNF843 ZNF844 ZNF845 ZNF85 ZNF850
ZNF850-DT ZNF852 ZNF860 ZNF862 ZNF865 ZNF875 ZNF876P ZNF878 ZNF879 ZNF880 ZNF888 ZNF891 ZNF892 ZNF90 ZNF91 ZNF92 ZNF93 ZNF98 ZNF99 ZNFX1 ZNG1A ZNG1B ZNG1E ZNHIT1 ZNHIT2
ZNHIT3 ZNHIT6 ZNNT1 ZNRD2 ZNRF1 ZNRF2 ZNRF3 ZNRF3-AS1 ZP1 ZP3 ZPBP ZPBP2 ZPLD1 ZPLD2P ZPR1 ZRANB2 ZRANB2-DT ZRANB3 ZRSR2 ZSCAN10 ZSCAN12 ZSCAN16 ZSCAN16-AS1 ZSCAN18 ZSCAN2
ZSCAN20 ZSCAN21 ZSCAN22 ZSCAN23 ZSCAN25 ZSCAN26 ZSCAN29 ZSCAN30 ZSCAN31 ZSCAN32 ZSCAN5A ZSCAN5A-AS1 ZSCAN5C ZSCAN9 ZSWIM1 ZSWIM2 ZSWIM3 ZSWIM4 ZSWIM5 ZSWIM6 ZSWIM7 ZSWIM8 ZSWIM8-AS1 ZSWIM9 ZUP1
ZW10 ZWILCH ZWINT ZXDC ZYG11A ZYG11B ZYX ZZEF1 ZZZ3
